Therapeutic Target Database, patented-recorded target

Drugs by highest clinical status
Patented: 7-azaindole derivative 7 (inhibitor); 7-azaindole derivative 4 (inhibitor); 7-azaindole derivative 6 (inhibitor); 7-azaindole derivative 1 (inhibitor); 7-azaindole derivative 5 (inhibitor); PMID25991433-Compound-P6 (inhibitor); PMID25991433-Compound-J3 (inhibitor); PMID25991433-Compound-P1 (inhibitor); PMID25991433-Compound-O3 (inhibitor); PMID25991433-Compound-J2 (inhibitor); 7-azaindole derivative 3 (inhibitor); 7-azaindole derivative 2 (inhibitor); PMID25991433-Compound-P5 (inhibitor); PMID25991433-Compound-P4 (inhibitor); PMID25991433-Compound-J5 (inhibitor); PMID25991433-Compound-F2 (inhibitor); PMID25991433-Compound-A1 (inhibitor)
Investigative: 9-(4-Hydroxyphenyl)-2,7-Phenanthroline (inhibitor); ELN-864709 (inhibitor); NSC-656158 (inhibitor); Phenyl-(3-phenyl-1H-indazol-6-yl)-amine (inhibitor); AC1LG8KT (inhibitor); Aminopyridine deriv. 2 (inhibitor); N-(4-amino-5-cyano-6-ethoxypyridin-2-yl)acetamide (inhibitor); JNK-IN-8 (inhibitor); AS-601245 (inhibitor); 2,6-Dihydroanthra/1,9-Cd/Pyrazol-6-One (inhibitor); N-(4-amino-5-cyano-6-phenylpyridin-2-yl)acetamide (inhibitor); AMP-PNP (inhibitor)

Function: Extracellular stimuli such as proinflammatory cytokines or physical stress stimulate the stress-activated protein kinase/c-Jun N-terminal kinase (SAP/JNK) signaling pathway. In this cascade, two dual specificity kinases MAP2K4/MKK4 and MAP2K7/MKK7 phosphorylate and activate MAPK10/JNK3. In turn, MAPK10/JNK3 phosphorylates a number of transcription factors, primarily components of AP-1 such as JUN and ATF2 and thus regulates AP-1 transcriptional activity. Plays regulatory roles in the signaling pathways during neuronal apoptosis. Phosphorylates the neuronal microtubule regulator STMN2. Acts in the regulation of the amyloid-beta precursor protein/APP signaling during neuronal differentiation by phosphorylating APP. Participates also in neurite growth in spiral ganglion neurons. Phosphorylates the CLOCK-ARNTL/BMAL1 heterodimer and plays a role in the photic regulation of the circadian clock. Serine/threonine-protein kinase involved in various processes such as neuronal proliferation, differentiation, migration and programmed cell death.
EC number: EC 2.7.11.24
Class: Kinase
Synonyms: Stress-activated protein kinase 1b; SAPK1b; PRKM10; Mitogen-activated protein kinase 10; MAPK 10; MAP kinase p49 3F12; MAP kinase 10; JNK3A; C-Jun N-terminal kinase 3
Gene: MAPK10
Target: Stress-activated protein kinase JNK3 (JNK3)
